# histone deacetylase activity

Organism: Schizosaccharomyces pombe
Source: Gene Ontology annotations
Aspect: molecular function
Evidence codes: EXP inferred from experiment; IBA biological aspect of ancestor; IDA direct assay; IEA electronic annotation; IMP mutant phenotype; NAS non-traceable author statement

Removal of an acetyl group from a lysine residue in a histone.

Genes annotated directly (4):
- clr6 (class 1 histone deacetylase Clr6): enables, EXP PMID:12773392; EXP (has input htb1; part of positive regulation of mitotic recombination-dependent replication fork processing) PMID:31262821; IEA; IBA
- hos2 (class 1 histone deacetylase Hos2): enables, IMP PMID:11884604; IDA PMID:9781677; IEA; IBA
- sir2 (histone deacetylase, Sirtuin family, NAD-dependent Sir2): enables, IDA PMID:12867036
- clr3 (class 2 histone deacetylase Clr3): enables, IDA PMID:17289569; IBA

Complexes and other annotated entities (3):
- RPD3L histone deacetylase complex: enables, NAS PMID:37076472
- RPD3S histone deacetylase complex: enables, NAS PMID:17450151
- Snf2/HDAC repressor complex: enables, NAS PMID:17289569

Further genes annotated to more specific terms (2):
hst4, hst2

Identifier: GO:0004407
Synonyms: histone deacetylase activity (NAD-independent)
Parent terms: is a protein lysine deacetylase activity; is a histone modifying activity
Child terms with annotated genes: histone deacetylase activity, NAD-dependent (3); histone H3K deacetylase activity (5); histone H4K deacetylase activity (3); histone deacetylase activity, hydrolytic mechanism (3)
